glucuronosyl-N-acetylglucosaminyl-proteoglycan 4-alpha-N-acetylglucosaminyltransferase activity
Drosophila melanogaster, Gene Ontology annotations

Catalysis of the reaction: 3-O-{[(1->4)-beta-D-GlcA-(1->4)-alpha-D-GlcNAc](n)-(1->4)-beta-D-GlcA-(1->3)-beta-D-Gal-(1->3)-beta-D-Gal-(1->4)-beta-D-Xyl}-L-seryl-[protein] + UDP-N-acetyl-alpha-D-glucosamine = 3-O-{alpha-D-GlcNAc-[(1->4)-beta-D-GlcA-(1->4)-alpha-D-GlcNAc](n)-(1->4)-beta-D-GlcA-(1->3)-beta-D-Gal-(1->3)-beta-D-Gal-(1->4)-beta-D-Xyl}-L-seryl-[protein] + H+ + UDP.

Identifier: GO:0050508
Synonyms: glucuronosyl-N-acetylglucosaminyl-proteoglycan 4-a-N-acetylglucosaminyltransferase activity
Parent terms: is a acetylglucosaminyltransferase activity
Aspect: molecular function
Evidence codes: IDA direct assay; IEA electronic annotation

Genes annotated directly (2):
- sotv (sister of tout-velu): enables, IDA PMID:16303756; IEA
- ttv (tout-velu): enables, IDA PMID:16303756; IEA
